# abnormality of phosphate homeostasis

Organism: Homo sapiens
Source: Harmonizome dataset HPO Gene-Disease Associations
Set type: phenotype
Association: gene-phenotype associations by mapping disease genes to disease phenotypes
Measurement: association by data aggregation

An abnormality of phosphate homeostasis or concentration in the body. (Human Phenotype Ontology, HP_0100529)

Genes (43):
- ABCC6 (ATP binding cassette subfamily C member 6)
- ALDOB (aldolase, fructose-bisphosphate B)
- ALPL (alkaline phosphatase, biomineralization associated)
- CASR (calcium sensing receptor)
- CLCN5 (Cl-/H+ antiporter 5)
- CLCN7 (Cl-/H+ antiporter 7)
- COL4A3 (collagen type IV alpha 3 chain)
- CTNS (cystinosin, lysosomal cystine transporter)
- CYP27B1 (cytochrome P450 family 27 subfamily B member 1)
- CYP2R1 (cytochrome P450 family 2 subfamily R member 1)
- DMP1 (dentin matrix acidic phosphoprotein 1)
- ENPP1 (ectonucleotide pyrophosphatase/phosphodiesterase 1)
- FAH (fumarylacetoacetate hydrolase)
- FAM111A (FAM111 trypsin like peptidase A)
- FAM20C (FAM20C golgi associated secretory pathway kinase)
- FGF23 (fibroblast growth factor 23)
- GALNT3 (polypeptide N-acetylgalactosaminyltransferase 3)
- GCM2 (GCM transcription factor 2)
- GNA11 (G protein subunit alpha 11)
- GNAS (GNAS complex locus)
- GNAS-AS1 (GNAS antisense RNA 1)
- HRAS (HRas proto-oncogene, GTPase)
- INPPL1 (inositol polyphosphate phosphatase like 1)
- KL (klotho)
- KRAS (KRas proto-oncogene, GTPase)
- NHERF1 (NHERF family PDZ scaffold protein 1)
- OCRL (OCRL inositol polyphosphate-5-phosphatase)
- PGAP2 (post-GPI attachment to proteins 2)
- PHEX (phosphate regulating endopeptidase X-linked)
- PTH (parathyroid hormone)
- PTH1R (parathyroid hormone 1 receptor)
- RYR1 (ryanodine receptor 1)
- SLC2A2 (solute carrier family 2 member 2)
- SLC34A1 (solute carrier family 34 member 1)
- SLC34A3 (solute carrier family 34 member 3)
- SNX10 (sorting nexin 10)
- STX16 (syntaxin 16)
- SUCLG1 (succinate-CoA ligase GDP/ADP-forming subunit alpha)
- TBCE (tubulin folding cofactor E)
- TCIRG1 (T cell immune regulator 1, ATPase H+ transporting V0 subunit a3)
- TNFRSF11B (TNF receptor superfamily member 11b)
- TNFSF11 (TNF superfamily member 11)
- VDR (vitamin D receptor)

Link: http://compbio.charite.de/hpoweb/showterm?id=HP:0100529
